# CCAAT-binding factor complex

Organism: Mus musculus
Source: Gene Ontology annotations
Aspect: cellular component
Evidence codes: IBA biological aspect of ancestor; IEA electronic annotation; ISO sequence orthology

A heteromeric transcription factor complex that binds to the CCAAT-box upstream of promoters; functions as both an activator and a repressor, depending on its interacting cofactors. Typically trimeric consisting of NFYA, NFYB and NFYC subunits. In Saccharomyces, it activates the transcription of genes in response to growth in a nonfermentable carbon source and consists of four known subunits: HAP2, HAP3, HAP4 and HAP5.

Genes annotated directly (6):
- Atf2 (activating transcription factor 2): part of, ISO PMID:8703044
- Cebpz (CCAAT/enhancer binding protein zeta): part of, ISO PMID:8703044
- Ing2 (inhibitor of growth family, member 2): part of, IEA; ISO
- Nfya (nuclear transcription factor-Y alpha): part of, IEA; IBA; ISO
- Nfyb (nuclear transcription factor-Y beta): part of, IEA; IBA; ISO
- Nfyc (nuclear transcription factor-Y gamma): part of, IBA; ISO; IEA

Identifier: GO:0016602
Parent terms: is a RNA polymerase II transcription regulator complex
